# EPIGALLOCATECHIN-3-GALLATE

Organism: Homo sapiens
Source: DGIdb

Targets (17):
- ALB (albumin): DTC
- APEX1 (apurinic/apyrimidinic endodeoxyribonuclease 1): DTC
- AR (androgen receptor): DTC
- BACE1 (beta-secretase 1): DTC
- BAZ2B (bromodomain adjacent to zinc finger domain 2B): DTC
- DYRK1A (dual specificity tyrosine phosphorylation regulated kinase 1A): inhibitor; DTC, GuideToPharmacology
- EHMT2 (euchromatic histone lysine methyltransferase 2): DTC
- EP300 (EP300 lysine acetyltransferase): inhibitor; GuideToPharmacology
- ERBB2 (erb-b2 receptor tyrosine kinase 2): DTC
- KAT2B (lysine acetyltransferase 2B): inhibitor; GuideToPharmacology
- KDM4E (lysine demethylase 4E): DTC
- MAPT (microtubule associated protein tau): DTC
- MET (MET proto-oncogene, receptor tyrosine kinase): DTC
- NFKB1 (nuclear factor kappa B subunit 1): DTC
- POLB (DNA polymerase beta): DTC
- RECQL (RecQ like helicase): DTC
- TAS2R5 (taste 2 receptor member 5): agonist; GuideToPharmacology
